GO term: sphingomyelin synthase activity
Species: Homo sapiens
Database: Gene Ontology annotations
Description: Catalysis of the reaction: 1,2-diacyl-sn-glycero-3-phosphocholine + ceramide = 1,2-diacyl-sn-glycerol + sphingomyelin.
Identifier: GO:0033188
Parent terms: is a phosphotransferase activity, for other substituted phosphate groups
Aspect: molecular function
Evidence codes: EXP inferred from experiment; IBA biological aspect of ancestor; IDA direct assay; IEA electronic annotation; IMP mutant phenotype; TAS traceable author statement

Genes annotated directly (3):
- SAMD8 (sterile alpha motif domain containing 8): enables, IBA
- SGMS1 (sphingomyelin synthase 1): enables, EXP PMID:14685263; IMP PMID:14976195; EXP PMID:17449912; IDA PMID:17982138; 8 more
- SGMS2 (sphingomyelin synthase 2): enables, IDA PMID:17982138; IDA PMID:30779713; IDA PMID:39510177; TAS; 2 more
